Cell type: Cortical Collecting Duct Intercalated Cell Type A, kidney
Species: Homo sapiens
Database: Human Reference Atlas ASCT+B tables
Located in: Collecting Duct (Cortex)
Organ: kidney
References: PMID:31249312, PMCID:PMC6597610; https://doi.org/10.1038/s41467-019-10861-2; PMID:31689386; https://doi.org/10.1016/j.devcel.2019.10.005; https://doi.org/10.1172/jci.insight.133267

Gene markers (4):
AQP6, KIT, SLC26A7, SLC4A1
